# abnormal oligodendrocyte morphology

Organism: Mus musculus (genes given as human orthologs)
Source: Harmonizome dataset MPO Gene-Phenotype Associations
Set type: phenotype
Association: gene-phenotype associations from phenotyping studies of knockout mice
Measurement: association by various assays depending on phenotype

any structural anomaly of the neuroglia of the central nervous system that form the insulating myelin sheath of axons in the CNS (Mammalian Phenotype Ontology, MP_0000953)

Genes (33):
- ASPA (aspartoacylase)
- EIF2B5 (eukaryotic translation initiation factor 2B subunit epsilon)
- ERBB2 (erb-b2 receptor tyrosine kinase 2)
- GALC (galactosylceramidase)
- GFAP (glial fibrillary acidic protein)
- GJC2 (gap junction protein gamma 2)
- GPR17 (G protein-coupled receptor 17)
- IL1B (interleukin 1 beta)
- KCNJ10 (potassium inwardly rectifying channel subfamily J member 10)
- KLK6 (kallikrein related peptidase 6)
- MAG (myelin associated glycoprotein)
- MBP (myelin basic protein)
- MGAT5B (alpha-1,6-mannosylglycoprotein 6-beta-N-acetylglucosaminyltransferase B)
- MMP12 (matrix metallopeptidase 12)
- MMP9 (matrix metallopeptidase 9)
- NKX2-2 (NK2 homeobox 2)
- NOS2 (nitric oxide synthase 2)
- NRG1 (neuregulin 1)
- OLIG1 (oligodendrocyte transcription factor 1)
- PDGFRA (platelet derived growth factor receptor alpha)
- PLP1 (proteolipid protein 1)
- PLXNA1 (plexin A1)
- PRKAB1 (protein kinase AMP-activated non-catalytic subunit beta 1)
- PTPRC (protein tyrosine phosphatase receptor type C)
- PTPRZ1 (protein tyrosine phosphatase receptor type Z1)
- QKI (QKI, KH domain containing RNA binding)
- SOX10 (SRY-box transcription factor 10)
- TENM4 (teneurin transmembrane protein 4)
- TERT (telomerase reverse transcriptase)
- TNFRSF21 (TNF receptor superfamily member 21)
- TYROBP (transmembrane immune signaling adaptor TYROBP)
- ZNF24 (zinc finger protein 24)
- ZNF365 (zinc finger protein 365)

Link: http://www.informatics.jax.org/searches/Phat.cgi?id=MP:0000953
